Disease: congenital dyserythropoietic anemia
Species: Homo sapiens
Database: Alliance of Genome Resources disease annotations
Description: A congenital hemolytic anemia characterized by ineffective erythropoiesis, and resulting from a decrease in the number of red blood cells (RBCs) in the body and a less than normal quantity of hemoglobin in the blood.
Identifier: DOID:1338
Synonyms: Congenital Dyserythropoietic Anemias; congenital dyshaematopoietic anaemia
Parent terms: is a congenital hemolytic anemia
Child terms with annotated genes: congenital dyserythropoietic anemia type IIIb (1); congenital dyserythropoietic anemia type IVb (1); Majeed syndrome (1); congenital dyserythropoietic anemia type I (2); congenital dyserythropoietic anemia type IIIa (1); congenital dyserythropoietic anemia type IVa (1); congenital dyserythropoietic anemia type II (2)
Evidence codes: IAGP association of genotype and phenotype; IEA electronic annotation

Associated genes (3):
- CDAN1 (codanin 1): implicated, IAGP PMID:16098079
- MAN2A1 (mannosidase alpha class 2A member 1): implicated via orthology, IEA based on Man2a1 (Mmu)
- DIAPH3 (diaphanous related formin 3): implicated via orthology, IEA based on Diaph3 (Mmu)

Further genes annotated to more specific terms (7):
- CDIN1 (CDAN1 interacting nuclease 1)
- KIF23 (kinesin family member 23)
- KLF1 (KLF transcription factor 1)
- LPIN2 (lipin 2)
- RACGAP1 (Rac GTPase activating protein 1)
- SEC23A (SEC23 homolog A, COPII component)
- SEC23B (SEC23 homolog B, COPII component)
